# monocyte

Organism: Homo sapiens
Source: Harmonizome dataset TISSUES Experimental Tissue Protein Expression Evidence Scores
Set type: tissue
Association: protein-tissue associations by integrating evidence from experimental studies
Measurement: association by data aggregation

A mononuclear phagocytic leukocyte, 13 to 25 mm in diameter, with an ovoid or kidney-shaped nucleus, containing lacy, linear chromatin and abundant gray-blue cytoplasm filled with fine reddish and azurophilic granules. Formed in the bone marrow from promonocytes, monocytes are transported to tissues such as the lung and liver, where they develop into macrophages. (BRENDA Tissue and Enzyme Source Ontology, BTO_0000876)

Genes (189):
DDI1, NRIP1, AHNAK, MYH9, MACF1, DYNC1H1, NUMA1, CLTC, TMSB4XP8, TMSB4X, FGL2, PGAM4, IER2, SRP14, NHERF4, JUNB, JUND, EEF2, RPL36A, ARHGDIB, TALDO1, TMA7, LAPTM5, RPL41, RPS15A,
CD14, NUP210L, RPLP1, RPLP2, CD74, PFDN5, KIF23, RPS3A, S100A4, EIF1, LGALS1, S100A8, S100A9, RPL39, RPL34, TGFBI, SH3BGRL3, HLA-DPB1, PGAM1, RPL27A, MYD88, TSC22D3, RPL30, RPL32, CAP1,
RPS13, RPL10A, RPS6, RPS7, USP48, SLC25A6, SELL, RPS27A, GPX1, LAMTOR1, CST3, RPS9, RPS8, SPTAN1, TYROBP, TPT1, DUSP1, SRGN, RPL23, RPL27, RPL24, RPL28, ARPC2, NFKBIA, ATP5PB,
SGK1, CD48, VIM, PTPRC, RPS18, RPS19, RPS14, RPS15, RPS16, HLA-DRA, RPL14, TRIR, FAU, A2M, TSPO, PLEKHA7, SAT1, RPL19, RPL11, RPL17, RPS11, LGALS3, S100A11, SNX32, COX6A1,
RPS29, RPS28, RPS21, RPS23, RPS25, RPS24, HCK, EEA1, OAZ1, RPL8, FTH1, RACK1, NOP53, KLF2, ITM2B, RPL5, RPL4, RPL6, RPL9, ANP32B, LTA4H, IFI30, RGS2, MNDA, ACTN1,
HLA-DMB, RPL18A, RPL17P9, BTG1, CALM2, YBX1, NCOA4, UBA52, EFHD2, FOS, RPL37A, DOCK2, PDAP1, RSF1, ITGB2, LYZ, CTSS, CFH, GRN, ANXA5, ANXA1, CHCHD2P9, EIF3F, EIF3E, EIF3A,
EIF3L, TOMM7, ATP6V0D1, PFN1, DDAH2, ZFP36, MYL6, GABARAP, COTL1, RPL37, C1orf35, RBFOX2, RHOA, CEBPD, EEF1B2, TKT, LONP1, H3-5, CLIC1, TXNIP, PSAP, B2M, CEBPB, CSTA, PLBD1,
S100A12, H3-3A, ATP5F1A, ATP5F1E, BRI3, ALDH2, UBC, UBB, DDX5, PRAM1, TMSB10, FCN1, CMTM6, S100A10
